# Midbrain floorplate progenitor cell, Midbrain

Organism: Homo sapiens
Source: CellMarker 2.0
Tissue: Midbrain
Condition: normal

Marker genes (2):
- FOXA2 (forkhead box A2): experiment (PMID 33664506)
- LMX1A (LIM homeobox transcription factor 1 alpha): experiment (PMID 33664506)

Papers: Population-scale single-cell RNA-seq profiling across dopaminergic neuron differentiation. Nature genetics 2021 (PMID 33664506)
